hsa-miR-521
Homo sapiens, Harmonizome dataset TargetScan Predicted Conserved microRNA Targets

Link: http://www.targetscan.org/cgi-bin/targetscan/vert_70/targetscan.cgi?mirg=hsa-miR-521
Set type: microRNA
Association: target gene-microRNA associations predicted using conserved miRNA seed sequences
Measurement: association by computational motif search

Genes (10):
DNAJC5, MTDH, HNRNPA2B1, TNRC6B, CYRIB, RNPC3, GRIK2, NCDN, NPAS4, VGLL4
